# cervical dystonia

Organism: Rattus norvegicus
Source: Rat Genome Database disease ontology annotations
Evidence codes: ISO sequence orthology

A focal dystonia that is characterized by simultaneous contraction of the agonist and antagonist muscles that control the position of the head contracting during dystonic movement which causes the neck to involuntarily turn to the left, right, upwards, and/or downwards.

Genes annotated directly (34):
- Actl6a (actin-like 6A): ISO from ClinVar PMID:25741868
- Cc2d1a (coiled-coil and C2 domain containing 1A): ISO from ClinVar PMID:25741868
- Col6a3 (collagen type VI alpha 3 chain): ISO from ClinVar PMID:15689448
- Des (desmin): ISO from ClinVar PMID:17325244
- Dok7 (docking protein 7): ISO from ClinVar PMID:25741868
- Drd5 (dopamine receptor D5): ISO from CTD PMID:11459908
- Efemp1 (EGF-like fibulin extracellular matrix protein 1): ISO from ClinVar PMID:25741868
- Epg5 (ectopic P-granules 5 autophagy tethering factor): ISO from ClinVar PMID:25741868
- Gabrg2 (gamma-aminobutyric acid type A receptor subunit gamma 2): ISO from ClinVar PMID:11326275
- Gli3 (GLI family zinc finger 3): ISO from ClinVar PMID:25741868
- Hivep2 (HIVEP zinc finger 2): ISO from ClinVar PMID:28492532
- Kmt2a (lysine methyltransferase 2A): ISO from ClinVar PMID:25741868
- Kmt2c (lysine methyltransferase 2C): ISO from ClinVar PMID:25741868
- Kmt2d (lysine methyltransferase 2D): ISO from ClinVar PMID:28492532
- Map2k1 (mitogen activated protein kinase kinase 1): ISO from ClinVar PMID:25741868
- Mecp2 (methyl CpG binding protein 2): ISO from ClinVar PMID:10508514
- Naa15 (N(alpha)-acetyltransferase 15, NatA auxiliary subunit): ISO from ClinVar PMID:25741868
- Nexmif (neurite extension and migration factor): ISO from ClinVar PMID:28492532
- Npc1 (NPC intracellular cholesterol transporter 1): ISO from ClinVar PMID:10521290
- Otogl (otogelin-like): ISO from ClinVar PMID:25741868
- Piezo2 (piezo-type mechanosensitive ion channel component 2): ISO from ClinVar PMID:24726473
- Ptch1 (patched 1): ISO from ClinVar PMID:8840969
- RT1-Bb (RT1 class II, locus Bb): ISO PMID:20843162
- Ryr1 (ryanodine receptor 1): ISO from ClinVar PMID:23919265
- Slc25a4 (solute carrier family 25 member 4): ISO from ClinVar PMID:25741868
- Slc25a46 (solute carrier family 25, member 46): ISO from ClinVar PMID:25741868
- Slc2a10 (solute carrier family 2 member 10): ISO from ClinVar PMID:17935213
- Tbck (TBC1 domain containing kinase): ISO from ClinVar PMID:25741868
- Thap1 (THAP domain containing 1): ISO from ClinVar PMID:25741868
- Trpv4 (transient receptor potential cation channel, subfamily V, member 4): ISO from ClinVar PMID:15152081
- Ube2i (ubiquitin-conjugating enzyme E2I): ISO from ClinVar PMID:25741868
- Ugp2 (UDP-glucose pyrophosphorylase 2): ISO from ClinVar PMID:25741868
- Zbtb10 (zinc finger and BTB domain containing 10): ISO from ClinVar PMID:25741868
- Zfp532 (zinc finger protein 532): ISO from ClinVar PMID:25741868

Genes annotated directly: ISO from ClinVar (12):
Cacna1g Ebf3 Gabra3 Kmt5b Mbd5 Papss1 Pibf1 Pqbp1 Setd5 Smarce1 Stag1 Zbtb20

Further genes annotated to more specific terms (1):
Trpm3

Identifier: DOID:0050840
Synonyms: intermittent torticollis; Psychogenic Torticollis; Spasmodic Torticollis; Torticollis; wryneck
Parent terms: is a focal dystonia
Child terms with annotated genes: Congenital Torticollis (1)
